Set: Chronic sinusitis
Species: Homo sapiens
Database: Enrichr library PheWeb 2019
Set type: genes mapped to variants associated with a trait
Resource: http://pheweb.sph.umich.edu/

Genes (29):
ADAMTSL2 ADCY9 ANKRD7 AR CADM2 CELF4 DCHS2 DIAPH3 EDA2R ENSG00000250264 EPHA7 ERBB4 ERC2 ETV1 FZD6 GATA3 HAS2 MEX3C NUDT12 OPHN1 PLXDC2 RARB SNAPC3 TAP2 TBKBP1
TENM2 TMEM132B TRPV4 ZHX2
